PhosphoSitePlus Substrates of Kinases
Organism: Homo sapiens
Source: Harmonizome
Kinase-substrate interactions curated from low-throughput or high-throughput phosphoproteomics studies

## STK17A
serine/threonine kinase 17a. This gene is a member of the DAP kinase-related apoptosis-inducing protein kinase family and encodes an autophosphorylated nuclear protein with a protein kinase domain. The protein has apoptosis-inducing activity. [provided by RefSeq, Jul 2008] (NCBI Entrez Gene Database, 9263)
Genes: TP53

## NEK9
NIMA-related kinase 9.  (NCBI Entrez Gene Database, 91754)
Genes: NEDD1, NEK6, NEK7, NEK9

## TSSK3
testis-specific serine kinase 3. This gene encodes a kinase expressed exclusively in the testis that is thought to play a role in either germ cell differentiation or mature sperm function. [provided by RefSeq, Jul 2008] (NCBI Entrez Gene Database, 81629)
Genes: TSSK3

## MAP4K1
mitogen-activated protein kinase kinase kinase kinase 1.  (NCBI Entrez Gene Database, 11184)
Genes: BLNK, CARD11, LCP2, MAP3K11, MAP4K1

## SRPK2
SRSF protein kinase 2.  (NCBI Entrez Gene Database, 6733)
Genes: ACIN1

## ARAF
A-Raf proto-oncogene, serine/threonine kinase. This proto-oncogene belongs to the RAF subfamily of the Ser/Thr protein kinase family, and maybe involved in cell growth and development. Alternatively spliced transcript variants encoding different isoforms have been found for this gene.[provided by RefSeq, Jan 2012] (NCBI Entrez Gene Database, 369)
Genes: BAD, MAP2K1

## MYLK2
myosin light chain kinase 2. This gene encodes a myosin light chain kinase, a calcium/calmodulin dependent enzyme, that is exclusively expressed in adult skeletal muscle. [provided by RefSeq, Jul 2008] (NCBI Entrez Gene Database, 85366)
Genes: MEF2C, MYL7

## RIOK3
RIO kinase 3. This gene was identified by the similarity of its product to the Aspergillus nidulans SUDD protein, an extragenic suppressor of the heat-sensitive bimD6 mutation that fails to attach properly to the spindle microtubules at a restrictive temperature. The specific function of this gene has not yet been determined. [provided by RefSeq, Jul 2008] (NCBI Entrez Gene Database, 8780)
Genes: IFIH1

## BRSK2
BR serine/threonine kinase 2.  (NCBI Entrez Gene Database, 9024)
Genes: CDK16, PRKAA1

## PKDCC
protein kinase domain containing, cytoplasmic.  (NCBI Entrez Gene Database, 91461)
Genes: PKDCC

## TXK
TXK tyrosine kinase.  (NCBI Entrez Gene Database, 7294)
Genes: TXK

## NUAK2
NUAK family, SNF1-like kinase, 2.  (NCBI Entrez Gene Database, 81788)
Genes: LATS1

## STK16
serine/threonine kinase 16.  (NCBI Entrez Gene Database, 8576)
Genes: DRG1, STK16

## FAM20C
family with sequence similarity 20, member C. This gene encodes a member of the family of secreted protein kinases. The encoded protein binds calcium and phosphorylates proteins involved in bone mineralization. Mutations in this gene are associated with the autosomal recessive disorder Raine syndrome. [provided by RefSeq, Apr 2014] (NCBI Entrez Gene Database, 56975)
Genes: FGF23

## CSNK1A1L
casein kinase 1, alpha 1-like.  (NCBI Entrez Gene Database, 122011)
Genes: NFAT5

## BRSK1
BR serine/threonine kinase 1.  (NCBI Entrez Gene Database, 84446)
Genes: BRSK1, CDC25B, CDC25C, PRKAA1, TUBG1, WEE1

## STK17B
serine/threonine kinase 17b.  (NCBI Entrez Gene Database, 9262)
Genes: STK17B

## SIK2
salt-inducible kinase 2.  (NCBI Entrez Gene Database, 23235)
Genes: CDK5R1, CEP250, CRTC2, CRTC3, IRS1

## HIPK3
homeodomain interacting protein kinase 3.  (NCBI Entrez Gene Database, 10114)
Genes: RUNX2

## MARK3
MAP/microtubule affinity-regulating kinase 3. The protein encoded by this gene is activated by phosphorylation and in turn is involved in the phosphorylation of tau proteins MAP2 and MAP4. Several transcript variants encoding different isoforms have been found for this gene. [provided by RefSeq, Oct 2011] (NCBI Entrez Gene Database, 4140)
Genes: CDC25C, CRTC2, MARK3, MITF, PPP1R2

## CDK20
cyclin-dependent kinase 20. The protein encoded by this gene contains a kinase domain most closely related to the cyclin-dependent protein kinases. The encoded kinase may activate cyclin-dependent kinase 2 and is involved in cell growth. Alternatively spliced transcript variants encoding distinct isoforms have been reported. [provided by RefSeq, Dec 2009] (NCBI Entrez Gene Database, 23552)
Genes: CDK2, CILK1

## CDK14
cyclin-dependent kinase 14. PFTK1 is a member of the CDC2 (MIM 116940)-related protein kinase family (Yang and Chen, 2001 [PubMed 11313143]).[supplied by OMIM, Mar 2008] (NCBI Entrez Gene Database, 5218)
Genes: PPP1R2, TAGLN2

## TSSK2
testis-specific serine kinase 2. TSSK2 belongs to a family of serine/threonine kinases highly expressed in testis (Hao et al., 2004 [PubMed 15044604]).[supplied by OMIM, Mar 2008] (NCBI Entrez Gene Database, 23617)
Genes: TSKS

## SIK1
salt-inducible kinase 1.  (NCBI Entrez Gene Database, 150094)
Genes: CRTC2, CRTC3, SREBF1

## FRK
fyn-related Src family tyrosine kinase. The protein encoded by this gene belongs to the TYR family of protein kinases. This tyrosine kinase is a nuclear protein and may function during G1 and S phase of the cell cycle and suppress growth. [provided by RefSeq, Jul 2008] (NCBI Entrez Gene Database, 2444)
Genes: FOS, FRK, PTEN

## MARK1
MAP/microtubule affinity-regulating kinase 1.  (NCBI Entrez Gene Database, 4139)
Genes: DCX, MAPT

